Waardenburg syndrome type 2A
Homo sapiens, Rat Genome Database disease ontology annotations

A Waardenburg syndrome characterized by pigmentary abnormalities of the hair, skin, and eyes, congenital sensorineural hearing loss, and absence of lateral displacement of the inner canthus of each eye that has material basis in heterozygous mutation in the MITF gene on chromosome 3p13.

Identifier: DOID:0110950
Synonyms: Waardenburg syndrome, type IIA; Waardenburg syndrome without dystopia canthorum; WS2A
Parent terms: is a digenic disease; is a Waardenburg Syndrome Type 2
Evidence codes: EXP inferred from experiment; IAGP association of genotype and phenotype; ISS sequence or structural similarity

Genes annotated directly (1):
- MITF (melanocyte inducing transcription factor): EXP from CTD; IAGP from ClinVar; IAGP from OMIM; 16 more
